# Embryonic Lethality Prior To Organogenesis (MP:0013292)

Organism: Mus musculus
Source: Enrichr library KOMP2 Mouse Phenotypes 2022
Set type: genes associated with a phenotype
Resource: https://www.mousephenotype.org/

Genes (510):
Aamp, Aasdhppt, Aatf, Abce1, Actr8, Acvr1, Adamts9, Adsl, Afdn, Afg2a, Ahcy, Alad, Alas1, Alg11, Alg14, Alg2, Anapc1, Anapc13, Anapc4, Ankfy1, Ap1g1, Ap2s1, Arglu1, Arih1, Armc7,
Ascc2, Ash2l, Atad5, Atl2, Atp2b1, Atp6v0a1, Atp6v0d1, Atp6v1b2, Atp6v1c1, Atp6v1d, Atp6v1f, Atp6v1h, Atrip, Atxn10, Aurka, Aurkaip1, B3galt6, B4gat1, Banp, Bcs1l, Bdp1, Borcs6, Brd4, Bub1, Bud23,
Bysl, Cad, Ccdc174, Ccdc59, Ccnb1, Ccnq, Cct3, Cct5, Cct7, Cdan1, Cdc20, Cdc23, Cdc37, Cdc42, Cdc5l, Cdc7, Cdca5, Cdin1, Cdipt, Cdk12, Cdk9, Cenpo, Cenpt, Cep57l1, Cfdp1,
Chd1, Chd4, Chd8, Cherp, Chmp3, Chmp6, Chordc1, Ciao2b, Cinp, Ckap5, Clptm1, Clpx, Cmtr1, Coa5, Coa6, Cog4, Cog7, Cog8, Coq3, Coq8b, Cox15, Cox16, Cox19, Cox20, Cox4i1,
Cpsf3, Crcp, Ctdp1, Ctr9, Cwc22, Daxx, Dbf4, Dbr1, Dcps, Dctn6, Ddb1, Ddost, Ddx1, Ddx24, Ddx41, Ddx46, Ddx54, Ddx6, Dhfr, Dhx16, Dhx33, Dhx37, Dhx38, Dhx8, Dicer1,
Dap3, Dmap1, Dnaaf2, Dnajc2, Dnajc9, Dnm2, Dolk, Dpm3, Dstn, Dusp12, Ebna1bp2, Eid2b, Eif1ad, Eif2b3, Eif2b4, Eif2s1, Eif2s2, Eif4g2, Eipr1, Elp6, Emc6, Emg1, Eomes, Eral1, Ercc3,
Exoc1, Exoc2, Exoc4, Exoc8, Exosc2, Exosc3, Exosc8, Extl3, Fam32a, Fastkd5, Fbxo5, Fgf4, Fkbpl, Fnta, Foxred1, Fth1, Fxn, Fzd2, Gapdh, Gapvd1, Gart, Gcsh, Gemin5, Get1, Get4,
Gins3, Gins4, Glrx3, Gps1, Gpx4, Gtf2b, Gtf2e2, Gtpbp4, H2az1, Hars2, Haus4, Hdgfl1, Hlcs, Hmbs, Hnrnpc, Hspa5, Hspd1, Htt, Iars2, Ier3ip1, Ifng, Ik, Ilk, Ino80b, Ints3,
Ints7, Ints8, Ipo7, Isca1, Isy1, Jtb, Kansl3, Kat5, Kat8, Kin, Kri1, Kti12, Lamtor1, Lamtor5, Lmbrd1, Lrr1, Lsm8, Lss, Luc7l3, Mak16, Mars2, Mbip, Mcl1, Mcm4, Mcmbp,
Mcrs1, Med10, Med17, Med20, Med28, Mepce, Mettl14, Mettl16, Mettl3, Mims1, Mipep, Atr, Mogs, Mon2, Mphosph10, Mrgbp, Mrm2, Mrm3, Mrpl12, Mrpl22, Mrpl3, Mrpl33, Mrpl44, Mrpl47, Mrpl51,
Mrps12, Mrps18c, Mrps22, Mrps25, Mrps5, Msto1, Mtg1, Mtg2, Mthfd1, Mtpap, Mtx2, Mvd, Mvk, Mybl2, Naa25, Naa50, Nadk, Nae1, Nars2, Ncbp2, Ncoa5, Ndc80, Ndufa6, Ndufa9, Ndufs2,
Ndufs7, Ndufs8, Ndufv1, Nedd1, Nelfa, Nifk, Nkapd1, Noc4l, Nol9, Nop10, Nsa2, Nsf, Nsl1, Nudt21, Nufip1, Nup133, Nup153, Nup155, Nup93, Odc1, Orc1, Orc2, Orc6, Osbp, Oxa1l,
Paf1, Pak1ip1, Pam16, Parg, Pdcd2, Pdcd7, Pdss1, Pdss2, Pes1, Pi4ka, Pigh, Pigk, Pigo, Plk1, Pmm2, Pmpca, Pmpcb, Pnkp, Pnn, Poglut1, Pola2, Pold2, Pold3, Pole2, Polr1c,
Polr1d, Polr2g, Polr2h, Polr3a, Polr3b, Polr3d, Polrmt, Pom121, Pop5, Pop7, Ppat, Ppie, Ppil1, Ppp2r3c, Preb, Prim1, Prkcsh, Prpf18, Prpf3, Prpf40a, Prpf4b, Psmc6, Psmd13, Psmd2, Psmg1,
Ptcd3, Ptpmt1, Ptpn14, Pyroxd1, Rab10, Rab11a, Rac1, Rad54l2, Ranbp2, Rbbp4, Rbm22, Rbm25, Rcc1, Recql4, Rer1, Rfc2, Rfc5, Rfk, Rgp1, Rhbdl1, Ric8a, Rint1, Riok1, Riok2, Rmp64,
Rnf20, Rnf40, Rnmt, Rnpc3, Romo1, Rpa1, Rpain, Rpap3, Rpe, Rpl12, Rpl7l1, Rps19bp1, Rps20, Rrm2, Rrp1, Sacm1l, Sap18, Sbno1, Scfd1, Sdha, Sdhaf2, Sec31a, Sec62, Sec63, Sephs2,
Sepsecs, Sf3b3, Sfswap, Ska2, Rfc1, Slc22a5, Slc25a3, Slc30a2, Slc39a10, Slc39a4, Slc39a7, Rft1, Smarcb1, Smg5, Smg6, Snap23, Snapc1, Snapc2, Snrnp200, Snrnp27, Sox2, Spc25, Sptb, Sptlc2, Sptssa,
Srbd1, Srp9, Srprb, Srsf11, Stx18, Stx3, Sugt1, Tada1, Taf12, Taf13, Taf6, Taf8, Tardbp, Tars2, Tbcc, Tbx3, Telo2, Thbd, Thoc3, Thoc7, Timm13, Timm22, Tkt, Tmem237, Tmem41b,
Tmx2, Toe1, Tomm20, Tomm22, Tomm40, Tonsl, Top2a, Top3a, Tpk1, Tpx2, Trappc1, Trappc11, Trit1, Tsen54, Ttk, Ttc1, Tubgcp2, Tubgcp4, U2af2, Uap1, Ube2i, Ube2m, Ube2n, Ubiad1, Ubtf,
Ufsp2, Urb1, Utp4, Vezt, Vps25, Vps33a, Vrk1, Wars2, Washc3, Washc4, Wdhd1, Wdr1, Wdr12, Wdr25, Wdr33, Wdr36, Wdr73, Wdr74, Wee1, Xpo1, Xpo5, Yeats2, Yipf5, Yju2, Ykt6,
Ylpm1, Zbtb34, Zc3h11a, Zc3h4, Zc3h8, Zmiz2, Znhit1, Znhit2, Znhit6, Zwint
